Organism: Homo sapiens
Source: Alliance of Genome Resources disease annotations
Evidence codes: IAGP association of genotype and phenotype

Associated genes (1):
- GATC (glutamyl-tRNA amidotransferase subunit C): implicated, IAGP

Disease: combined oxidative phosphorylation deficiency 42
A combined oxidative phosphorylation deficiency that has material basis in homozygous or compound heterozygous mutation in the GATC gene on chromosome 12q24.31.
Identifier: DOID:0112118
Synonyms: COXPD42
Parent terms: is a autosomal recessive disease; is a combined oxidative phosphorylation deficiency
